Organism: Mus musculus
Source: miEAA, miRWalk GO mature

microRNAs (6):
- mmu-let-7b-5p
- mmu-miR-155-5p
- mmu-miR-15a-5p
- mmu-miR-30e-5p
- mmu-miR-340-5p
- mmu-miR-7b-5p

microRNA set: GO0034614 cellular response to reactive oxygen species
